Cell type: Extraembryonic ectoderm cell, Embryo
Species: Mus musculus
Database: CellMarker 2.0
Cell Ontology: CL:0000223
Papers: Resolving early mesoderm diversification through single-cell expression profiling. Nature 2016 (PMID 27383781)
Tissue: Embryo
Condition: normal

Marker genes (2):
- Eif5 (eukaryotic translation initiation factor 5): single-cell sequencing (PMID 27383781)
- Essrb: single-cell sequencing (PMID 27383781)
